Relations of Homo sapiens CSTL1 in MSigDB transcription factor motif sets, through Pathway Commons

CSTL1 has its expression controlled by LEF1; TCF3.